Organism: Homo sapiens
Source: ChEA3 tissue library, adipose
Content: genes co-expressed with the factor in samples of this tissue

Co-expressed genes (300):
SCAND1, FBXL15, FBXW5, MCRIP1, MRPL41, TSR3, MACROD1, MRPL38, MRPS34, MZT2B, CPTP, RPS19BP1, BORCS6, FAM174C, AURKAIP1, ALKBH7, CDC34, PIN1, NFKBIL1, MRPS26, NDUFA11, SDHAF1, PWWP2B, ECI1, OXLD1,
NOSIP, GTPBP6, DDT, KIAA2013, UBXN6, TRAPPC6A, PEX10, LRP3, CCDC106, ZNF768, DPP7, TMUB1, ZNF787, SSNA1, BOLA1, MBD3, CHLSN, NT5C, H2AJ, MPST, MRPL28, BAD, BBLN, COPE, MRPL43,
RAB40C, MRPL4, NME3, ANTKMT, PHPT1, PPP1R16A, C8orf82, FASTK, MIIP, MRPL34, UQCR11, NDUFB7, COX5B, SLC39A3, ABHD17A, ATG4D, DPM3, SELENOO, CHCHD2, NAA38, TRMT61A, RFNG, GET4, TSSC4, FAM89B,
DVL1, DGCR6L, TUSC1, HMG20B, RBM42, MICOS13, ADRM1, CDK2AP2, NR1H2, ARL2, COX8A, NUDT16L1, NUDT8, POLRMT, ZFTRAF1, NDUFS8, TSPO, TRIR, TMEM129, NCBP2AS2, NDUFV1, ZNF511, ASPSCR1, IRX2-DT, STK11,
POLR2L, TMEM187, ZGPAT, JOSD2, SAC3D1, CTBP1, DNPH1, DCXR, CIAO3, GLI4, DUSP23, METTL26, TAF6L, YIPF2, PAXX, ACADS, ROMO1, BCAT2, SAMD1, DUS1L, CHADL, PSMB10, POP7, PLEKHJ1, EIF3G,
TP53I13, UBE2J2, PAOX, PIGQ, LRRC47, TRABD, SLC25A10, UBAC1, RPS28, TOLLIP, ADCK5, ZFPL1, RABL6, JTB, MRPS24, FPGS, ECSIT, SURF2, ZNF358, SELENOH, R3HCC1, NR2F6, ELOB, MGMT, NECAB3,
OGFR, NAPRT, MAP1LC3A, SLC25A11, YJU2, SIVA1, DOHH, TBCB, NDUFC2, SIRT6, RHOD, STUB1, STRN4, PHLDA3, PTDSS2, MRPL23, CCDC22, GPS1, ATP5F1D, C1orf35, C19orf73, BSG, GAMT, ENDOG, MRPS12,
TMCO4, MLST8, MLF2, TIMM13, COX6A1, IRF2BP1, OAZ1, LIN7B, CORO1B, CAVIN3, MPG, ABHD14A, NDUFAF3, COMMD5, C1orf122, CYC1, SSBP4, GIPC1, ZNHIT2, STX10, UQCRQ, PAM16, MRM1, RPL36, SLC38A10,
MRPL57, MIEN1, RCC1L, FDX2, NDUFB11, NDUFB10, PTRH1, POLR2I, VPS51, DECR2, SLC2A4RG, LRFN4, CTU1, C16orf86, CD320, AKR7A2, SLC25A6, FAM50B, ZNF672, DDA1, SLC75A1, TMEM160, GUK1, LSM4, RPUSD1,
POLR2E, ABHD16B, TUFM, SPSB3, FAU, MRPL54, NSUN5, AIP, PIAS4, PTRHD1, RILP, NELFB, CLPP, ADISSP, TSEN34, MAF1, RPL18A, BOLA2B, THAP7, APRT, PFKL, NHP2, SLX9, NTHL1, MESP1,
GRINA, PUF60, COPS9, MCRIP2, IGSF8, GPAA1, TIMM17B, ENTPD6, GPT, UQCC4, ISOC2, TMEM250, RHBDD3, B3GAT3, CRAT, LYPLA2, TMEM223, FAAP100, ALDH16A1, BTBD2, IKBKG, PGLS, CDPF1, CUTA, BABAM1,
NDUFC1, SGSM3, SGTA, AC004967.7, NUDT14, RALY, TST, MTLN, UBL7, PGP, TBL3, TWF2, THAP4, MMP15, IMPDH1, ABHD8, COMTD1, RPL18, CFAP410, FAAP20, MAP3K10, SELENOM, PXMP2, TRMT2A, AKT1

Transcription factor: ZNF524 (zinc finger protein 524)
